Organism: Drosophila melanogaster
Source: FlyEnrichr library GO Molecular Function 2018
Set type: genes annotated to a Gene Ontology molecular function

Genes (9):
Ate1 CG10365 CG2540 CG32196 CG4306 CG6168 isoQC QC Tg

Set: transferase activity, transferring amino-acyl groups (GO:0016755)
